Agalychnis lemur: curated Gene Ontology annotations
Source: UniProt-GOA
Evidence codes: EXP inferred from experiment

extracellular region (cellular component, GO:0005576)
- P0DQK9 (Medusin-L1): located in, EXP PMID:17561225
- P0DTD6 (Dermaseptin-L1): located in, EXP PMID:17561225
